Organism: Homo sapiens
Source: Harmonizome dataset Rummagene Transcription Factor Associations 2026
Set type: transcription factor
Association: gene-transcription factor associations from automated text-mining of biomedical literature
Measurement: association by text-mining

Genes (164):
ACTA2, ACTG1, ACTN1, ACTN2, ACTN4, ACTR2, ACTR3, AHNAK, ALDH2, ALDOA, ANXA1, ANXA2, ANXA5, APOC3, ARHGDIA, ATP1A1, ATP5F1A, ATP5F1B, BASP1, CANX, CAP1, CAPNS1, CAPZA1, CCT3, CCT8,
CDSN, CFL1, CKAP4, CLTC, CTNNA1, DBN1, DDX17, DES, ECM1, EEF1A1, EFTUD2, EHD4, EIF4A2, ENO1, ENO3, EZR, FH, FKBP1A, FLNA, FLNB, FLNC, GAPDH, GAPDHS, GDI2, GNAI2,
GPI, GSN, H1-1, H2AC12, H2BC3, H4C1, HADHA, HBA1, HBB, HNRNPA1L2, HNRNPA3, HNRNPU, HNRNPUL1, HSP90AA1, HSP90AB1, HSP90B1, HSPA1B, HSPA1L, HSPA2, HSPA5, HSPA8, HSPA9, HSPB1, HSPD1, ILF3,
INA, IQGAP1, ITGA5, LDHA, LDHB, LMNA, LMNB1, LYZ, MARCKS, MDH2, MSN, MVP, MYH9, MYL12A, MYL6, MYO1C, NES, NONO, NOP2, NUCLEOLIN, P4HB, PABPC1, PABPC4, PDIA3, PDIA4,
PDIA6, PFKP, PFN1, PKM, PLOD2, PLS1, PLS3, PPIB, PRDX1, PRKCSH, PRPH, PRSS2, PRSS3, PSMB6, RACK1, RARS1, RNH1, RPL10A, RPL11, RPL27, RPL36, RPL6, RPL7, RPL7A, RPL8,
RPL9, RPLP2, RPN1, RPS15A, RPS2, RPS25, RPS3, RPS4X, RPS6, RPS9, RPSA, SERPINB9, SERPINH1, SLC25A3, SND1, SPTAN1, TCP1, TGM2, TKT, TLN1, TUBA1C, TUBB, TUBB2B, TUBB4B, TUBB6,
TUBD1, TXN, TXNDC5, TXNRD1, UBA52, UPF1, VAT1, VCL, VCP, VDAC2, VIM, WDR1, YBX1, YWHAE

Gene list: PMC12614311-NIHMS2112530-supplement-Supplementary_Tables.xlsx-Supplementary_Table_4-LPS_IRF6
Study: PMC12614311
